Gene list: Satellite Cells
Species: Homo sapiens
Database: Enrichr library PanglaoDB Augmented 2021
Set type: marker genes of a cell type
Resource: https://panglaodb.se/

Genes (139):
SNAI2, ISL1, COL12A1, UACA, S100A16, GAL, NFATC2, SYDE1, CDCP1, ERRFI1, TCF21, YAP1, OBSL1, GPC1, KIAA1217, PAX7, MYOD1, CDH1, CASKIN2, DMD, CHST3, ADAMTS15, ADCY6, IGFBP5, PARVA,
SH3BP4, DAB2IP, EPB41L1, EPHA2, NCAM1, BARX2, RHBDF1, LAMB1, FKBP10, CXCR4, LIFR, KITLG, SOX8, BDKRB1, SIX1, ITGA7, FERMT2, ZNF423, ERBB2, HSPG2, ANTXR1, FKBP9, EGFR, RND3, NTN4,
PPIC, AMOTL2, FZD7, TEAD3, COL3A1, LIMCH1, FSTL1, NR2F2, GNG12, DDAH1, LAMB2, COL6A1, HOXC10, CAP2, ARHGEF17, PAX3, BCAR1, FRMD6, SRPX, CSPG4, SRXN1, LRIG3, HSPA12A, CXCL1, EFEMP1,
ASB5, BOC, DOCK1, SH3PXD2B, COL16A1, PLPP3, SCARA3, GNA11, TEAD1, SCRIB, TMEM47, MYF5, RBFOX2, TBX2, FOXK1, HMOX1, MESP1, PLS3, EDNRA, DAG1, HSPB8, JPH2, PARD3B, PTPRU, HEYL,
PALLD, SPRY1, VAMP2, NOTCH3, CAV1, NES, PEG3, PTPN21, NUAK1, IRF2, LAMC1, COL4A1, TNS2, RUNX1, MSTN, BMI1, HTRA1, CALCR, TIMP3, SH3D19, NCKAP1, CD276, KCNS3, MET, TNFRSF12A,
ENAH, COL1A1, WWTR1, TJP1, VCAM1, TRIM32, FLNC, SRPX2, CDH15, LMOD1, COL4A2, COL5A2, SNX7, SOX9
